Organism: Mus musculus
Source: miEAA, miRTarBase mature

microRNAs (14):
- mmu-miR-10a-5p
- mmu-miR-10b-5p
- mmu-miR-1195
- mmu-miR-1199-5p
- mmu-miR-298-5p
- mmu-miR-3089-5p
- mmu-miR-339-5p
- mmu-miR-363-5p
- mmu-miR-431-5p
- mmu-miR-669e-5p
- mmu-miR-706
- mmu-miR-709
- mmu-miR-804
- mmu-miR-876-5p

microRNA set: Med18
